TG(14:0/o-18:0/20:3n6)
Homo sapiens, Harmonizome dataset HMDB Metabolites of Enzymes

Link: http://www.hmdb.ca/metabolites/HMDB42949
Set type: metabolite
Association: protein-metabolite associations by manual literature curation
Measurement: association by literature curation

Genes (34):
MTTP, SLC27A1, MOGAT3, MOGAT1, APOA4, DGAT1, CPT1A, LIPC, CETP, LIPF, P4HB, CPT2, MGLL, CEL, PNPLA4, PNLIPRP2, CD36, APOA5, APOA1, LPL, LIPG, CPT1B, LIPA, APOB, APOC3,
APOE, PNPLA3, LIPE, PNLIP, PNLIPRP1, PLB1, CES1, DGAT2, MOGAT2
